# Benign recurrent intrahepatic cholestasis 1

Organism: Homo sapiens
Source: Enrichr library Rare Diseases AutoRIF Gene Lists
Set type: genes associated with a disease
Resource: https://amp.pharm.mssm.edu/geneshot/

Genes (23):
- ABCB11 (ATP binding cassette subfamily B member 11)
- ABCB4 (ATP binding cassette subfamily B member 4)
- ABCC2 (ATP binding cassette subfamily C member 2)
- APOE (apolipoprotein E)
- ATP11C (ATPase phospholipid transporting 11C (ATP11C blood group))
- ATP8B1 (ATPase phospholipid transporting 8B1)
- BAD (BCL2 associated agonist of cell death)
- BCR (BCR activator of RhoGEF and GTPase)
- CDC50A (cell division cycle 50 P4-ATPase accessory subunit A)
- CDC50B (cell division cycle 50 P4-ATPase accessory subunit B)
- CFTR (CF transmembrane conductance regulator)
- GPT (glutamic--pyruvic transaminase)
- ITCH (itchy E3 ubiquitin protein ligase)
- JAG1 (jagged canonical Notch ligand 1)
- LCAT (lecithin-cholesterol acyltransferase)
- MARCO (macrophage receptor with collagenous structure)
- MARS1 (methionyl-tRNA synthetase 1)
- MOK (MOK protein kinase)
- PGP (phosphoglycolate phosphatase)
- PIP (prolactin induced protein)
- PLD1 (phospholipase D1)
- PLD2 (phospholipase D2)
- SLC10A2 (solute carrier family 10 member 2)
